Organism: Homo sapiens
Source: miEAA, miRTarBase mature

microRNAs (8):
hsa-miR-6849-3p hsa-miR-7162-3p hsa-miR-6765-3p hsa-miR-3622b-3p hsa-miR-3622a-3p hsa-miR-4293 hsa-miR-4284 hsa-miR-544b

microRNA set: PLGLB2
